GO term: cyclic threonylcarbamoyladenosine biosynthetic process
Species: Candida albicans SC5314
Database: Gene Ontology annotations
Description: The chemical reactions and pathways resulting in the formation of cyclic threonylcarbamoyladenosine, a modified nucleoside found in some tRNA molecules.
Identifier: GO:0061504
Parent terms: is a tRNA modification
Aspect: biological process
Evidence codes: IBA biological aspect of ancestor; IMP mutant phenotype

Genes annotated directly (1):
- HMA1: acts upstream of or within, IMP PMID:38587411 | involved in, IBA
